postsynaptic membrane organization
Canis lupus familiaris, Gene Ontology annotations

A process which results in the assembly, arrangement of constituent parts, or disassembly of a postsynaptic membrane, the specialized area of membrane facing the presynaptic membrane on the tip of the nerve ending and separated from it by a minute cleft (the synaptic cleft).

Identifier: GO:0001941
Synonyms: post-synaptic membrane organization; postsynaptic membrane organisation
Parent terms: is a membrane organization; part of postsynapse organization
Child terms with annotated genes: skeletal muscle acetylcholine-gated channel clustering (3); glycine receptor clustering (1); postsynaptic membrane assembly (3); gamma-aminobutyric acid receptor clustering (2); AMPA glutamate receptor clustering (3); NMDA glutamate receptor clustering (2); guanylate kinase-associated protein clustering (1); postsynaptic density protein 95 clustering (3)
Aspect: biological process
Evidence codes: IEA electronic annotation

Genes annotated directly (1):
- CHRNB1 (cholinergic receptor nicotinic beta 1 subunit): involved in, IEA

Further genes annotated to more specific terms (10):
DLG4 GPHN LHFPL4 LRP4 LRRC4 MUSK NLGN1 NLGN2 RAPSN SHANK3
